Organism: Homo sapiens
Source: LncTarD

Positively regulated targets (1):
- RING1 (ring finger protein 1): Cervical cancer, ceRNA(miR-637), cell proliferation(+);apoptosis process(-);cell cycle(+); PMID 30518760

Regulator (lncRNA or gene): C5orf66-AS1 (esophagus epithelial intergenic associated transcript)
